Gene list: Spemann organizer formation (GO:0060061)
Species: Danio rerio
Database: FishEnrichr library GO Biological Process GeneRIF
Set type: genes linked to the term through PubMed papers that mention both

Genes (16):
192346, bmp2b, chrd, ctnnb1, dharma, dkk1b, efnb2b, ephb4b, gpx4b, gsc, lnx1, pax6a, rab5ab, shha, zgc:162025, zmiz2
